# X-linked ichthyosis

Organism: Danio rerio
Source: Alliance of Genome Resources disease annotations
Evidence codes: IEA electronic annotation

An ichthyosis that is characterized by a build-up of scales on the skin, typically on the back of the neck and trunk resulting from skin cells that do not properly separate from the outermost surface of the skin, and has material basis in X-linked recessive mutation or deletion of the STS gene on chromosome Xp22.

Associated genes (3):
- foxp3a (forkhead box P3a): implicated via orthology, IEA based on Foxp3 (Mmu)
- foxp3b (forkhead box P3b): implicated via orthology, IEA based on Foxp3 (Mmu)
- sts (steroid sulfatase (microsomal), isozyme S): implicated via orthology, IEA based on STS (Hsa)

Identifier: DOID:1700
Synonyms: sex-linked ichthyosis; SSDD; Steroid Sulfatase Deficiency; STS deficiency; STS-RELATED CONDITION; STS-RELATED DISORDERS
Parent terms: is a X-linked recessive disease; is a ichthyosis; is a steroid inherited metabolic disorder; is a Genetic Skin Diseases
